Set: THIOTEPA
Species: Homo sapiens
Database: Harmonizome dataset DGIdb Drug Targets 2026
Link: https://dgidb.org/results?searchType=drug&searchTerms=THIOTEPA
Set type: drug
Association: protein-drug associations by data aggregation and curation
Measurement: association by data aggregation

Genes (10):
- ALDH3A1 (aldehyde dehydrogenase 3 family member A1)
- GSTP1 (glutathione S-transferase pi 1)
- CYP2B6 (cytochrome P450 family 2 subfamily B member 6)
- ALDH1A1 (aldehyde dehydrogenase 1 family member A1)
- TP53 (tumor protein p53)
- HPGD (15-hydroxyprostaglandin dehydrogenase)
- GMNN (geminin DNA replication inhibitor)
- VDR (vitamin D receptor)
- EHMT2 (euchromatic histone lysine methyltransferase 2)
- AR (androgen receptor)
